Organism: Homo sapiens
Source: ChEA3 tissue library, lung
Content: genes co-expressed with the factor in samples of this tissue

Co-expressed genes (300):
ZNF507, ZNF609, BPTF, MED14, NF1, SETD5, ZBTB39, TET1, BRWD3, NSD1, ANKRD17, USP34, SOS1, SIN3A, SETD2, LIG3, MLLT10, TNKS, PRRC2C, ZNF618, OR7E7P, RBM12, TPR, TRIM24, GTF2I,
ZNF236, CTD-2010I16.1, LHX4, MED13, CNOT1, CLASP1, ZBED6, PRR14L, CEP290, BIRC6, CHD8, NCOA6, IGF1R, DICER1, KANSL1, RAD50, BAZ1B, INTS2, TRRAP, FUBP1, QSER1, SP1, PSMD10P1, HUWE1, EP400,
HERC2, TOP2B, GOLGA4, MDN1, SMG1, CLDN20, BCOR, USP9X, TCF20, NCOA3, ACACA, PIGCP1, ZMYM4, ARID2, NFAT5, RP11-162G10.1, TASOR2, USP24, ZNF510, GSK3B, PATL1, ZMYM3, SIM2, PIK3C2A, ICE1,
MYEF2, SCAF8, TRPM7, CDK12, ATRX, TUT4, ZNF592, ARHGAP35, CKAP5, ROBO1, GOLGB1, ASXL2, EIF3A, MGA, KIAA1549, VPS13A, SMC1A, ZKSCAN8, RBM12B, ALMS1, ERC1, PCM1, UBN2, MAPK6P3, CBX5,
TAS2R18P, PIKFYVE, KIF21A, MED13L, LRRC37A4P, EP300, CHD6, ROCK2, RBAK, DMXL2, ANKIB1, ZNRF3, SPDYE16, MTX3, PRPF8, SLC2A3P1, CTD-2339M3.1, KIF1B, TTC3, ZC3H11A, EHBP1, PDZD8, TAS2R3, YTHDC2, TBX18,
NPEPPS, TRIP12, MTCL1, CEP350, BDP1, PPM1H, LPGAT1, ZDBF2, BOD1L1, TEAD1, ZNF146, TMEM131, MED12, RP5-862P8.2, KMT2A, DLG5, JADE3, ANAPC1, ZBTB5, SLC38A11, RP11-274B21.1, NUFIP2, OCLM, RALGAPB, DNM1,
RIF1, HECTD4, IGF2BP1, CAPRIN1, HEATR1, RANBP2, TLK2, NR2C2, NSD3, SLC38A1, FEM1B, MID1, TAOK1, BLTP2, ICE2, BTAF1, PHF3, TAS2R63P, ECPAS, CPLANE1, NPIPB9, SMC6, ANKHD1-EIF4EBP3, SNX18P7, TAS2R6P,
RP11-188C12.2, PARD3, RAB11FIP1P1, DCDC2, TJP1, TCERG1, ZMYM2, IPO9, MAML1, MPDZ, GLIS3, PDE8A, FUT9, AC021876.4, VPS13C, PTBP3, TNRC6A, MYO1E, ASB7, LARP1, PHF8, KAT6B, AFF4, ELP1, KIAA0753,
ARFGEF2, TCAF1, STRN, GPATCH8, TCF12, MAPK6, KDM5A, ABCC2, LGR5, TP53BP1, GXYLT1, MIB1, ZFC3H1, LATS1, LCOR, ANKRD18A, CCDC6, SIPA1L3, R3HDM1, CASK, HERC2P2, CCNJ, CLPX, FGD6, VPS54,
SMARCA1, MKI67, ZNF532, ZNF782, ATG2B, KDM5B, APC, TAS2R30, PLEKHA8, FAN1, DMXL1, PHF14, NRCAM, POM121, FAT1, EYA4, ANKRD26, ABCC1, DNA2, RP11-317B17.4, RNF169, RABGAP1, BCLAF1, SLTM, TAS2R19,
MTUS1, RAVER2, CTPS2, WNK1, NHS, DHX9, AKR1C2, RBM26, ARHGAP21, RP11-219A15.1, NBEA, IDE, RALGAPA1P1, TOX3, SENP1, SIMC1, CDK13, CAMSAP2, ASH1L, UBR3, SLC35B4, SYNE2, HACD3, PHYHIPL, HCFC1,
MTOR, RP11-357E16.1, MSH3, AHCTF1, AP4E1, SLC7A11, NEO1, AKAP11, PANK3, NUP153, CHD9, TOPBP1, TET3, PRDM10, KNTC1, ZFP62, ADNP2, MYCBP2, RNF213, LRRC37A2, RBM27, MON2, RPRD2, LRP6, FAM169A

Transcription factor: RFX7 (regulatory factor X7)
